Term: congenital nonspherocytic hemolytic anemia 2
Species: Homo sapiens
Database: DISEASES (Jensen lab), knowledge channel; confidence from 1 to 5
Description: A congenital nonspherocytic hemolytic anemia that has material basis in homozygous or compound heterozygous mutation in the PKLR gene on chromosome 1q22.
Identifier: DOID:0111077
Synonyms: CNSHA2; hemolytic anemia due to red cell pyruvate kinase deficiency; PK deficiency; pyruvate kinase deficiency; pyruvate kinase deficiency of erythrocyte; pyruvate kinase deficiency of red cells
Parent terms: is a autosomal recessive disease; is a congenital nonspherocytic hemolytic anemia; is a Pyruvate Metabolism, Inborn Errors

Genes annotated directly (1):
- PKLR (pyruvate kinase L/R): confidence 5, MedlinePlus
